Gene list: dietary
Species: Homo sapiens
Database: Harmonizome dataset GeneRIF Biological Term Annotations
Description: Regular course of eating and drinking adopted by a person or animal. This does not include DIET THERAPY, a specific diet prescribed in the treatment of a disease.. The customary allowance of food and drink taken by a person or an animal from day to day, particularly one especially planned to meet specific requirements of the individual, including or excluding certain items of food; a prescribed course of eating and drinking in which the amount and kind of food, as well as the times at which it is to be taken, are regulated for therapeutic purposes or selected with reference to a particular state of health. (Experimental Factor Ontology, EFO_0002755)
Set type: biological term
Association: gene-biological term associations from literature-supported statements describing functions of genes
Measurement: association by literature curation

Genes (251):
ABCA1, ABCB1, ABCB11, ABCC1, ABCG1, ABCG2, ABCG5, ABCG8, ACE, ACP5, ACSL1, ADIPOQ, AGER, AGTR1, AGTR2, AKR1B1, AKR1B10, ALOX5AP, AMACR, ANGPTL4, APC, APOA1, APOA2, APOA4, APOA5,
APOBR, APOC1, APOC3, APOE, APOH, APP, ARMS2, ATP8B1, BCO1, BGLAP, BMX, BRAF, C3, CAV2, CCND2, CD36, CD44, CDH1, CDKAL1, CDKN2A, CETP, CFH, CHD1, CLOCK, CLPS,
CNR1, COMT, CPO, CRP, CRY2, CST3, CTLA4, CTSS, CYP19A1, CYP1A1, CYP1A2, CYP1B1, CYP2C9, CYP4F2, CYP4F3, CYP7A1, DGAT1, DKK1, DMRT1, ELOVL4, ENAM, ENHO, EPHX1, ESR1, ESR2,
F7, FAAH, FABP2, FADS1, FADS2, FADS3, FASN, FBXO32, FFAR4, FGF21, FGF23, FGFR2, FLT1, FMR1, FOLH1, FTO, GAL, GALR1, GCG, GGCX, GH1, GHRL, GIP, GIPR, GPX1,
GRK4, GSTM1, GSTP1, GSTT1, HAMP, HFE, HIF1A, HLA-DQA1, HLA-DQB1, HMOX1, HP, HSD17B1, HSPB1, HTR2A, HTT, IAPP, IGF1, IGF2, IGFBP3, IL10, IL2RA, IL6, IL6R, IL6ST, INS,
IRS1, KDR, KL, KLK3, KRAS, LCT, LEP, LEPQTL1, LIPC, LPL, LRP1, LTA4H, MAPK14, MAT1A, MC4R, MGMT, MIF, MLYCD, MMP2, MMP9, MOG, MOGAT2, MPV17, MTHFR, MTNR1B,
MTOR, NAMPT, NAT1, NEDD4L, NFE2L2, NFKB1, NOS3, NOX1, NPC1L1, NPPB, NPR3, NPY, NR1H3, NR1I2, NR2C2, OAT, OGG1, OPRM1, OR7D4, PGLYRP3, PGR, PHB1, PLA2G4A, PLAU, PLIN1,
PNLIPRP2, PNPLA3, PON1, PON2, PPARA, PPARG, PRDX3, PSMD3, PTGS2, PTH, PTPN1, PYY, RAC1, RARB, RGS6, RHOA, RUNX3, SCARB1, SCD, SCD5, SCGB3A1, SCNN1A, SCNN1B, SCNN1G, SELE,
SELENOP, SERPINE1, SHBG, SIRT1, SLC10A2, SLC11A2, SLC15A1, SLC16A1, SLC19A1, SLC2A2, SLC2A9, SLC31A1, SLC39A1, SLC39A3, SLC39A4, SLC5A1, SLCO2B1, SOCS3, SOD2, SOST, SREBF1, STAT3, SULT1A1, SYT4, TAS1R2,
TAS2R38, TCF7L2, TFAP2B, TGFB1, TLR2, TLR4, TNF, TNFRSF11B, TNFRSF1A, TNFSF11, TP53, TRA, TRB, TRD, TRG, TRIM63, TXNRD1, TXNRD2, UGT1A1, UGT1A6, UGT1A9, UGT2B17, VDR, VKORC1, WNK1,
YY1
